# Bolwig nerve

Organism: Drosophila melanogaster
Source: Alliance of Genome Resources curated wild-type expression

Larval nerve connecting the Bolwig organ to the optic lobe. It consists of the axons of the photoreceptor cells.

Genes expressed here (14):
- betaTub60D (beta-Tubulin at 60D): (embryonic stage 16, immunohistochemistry) PMID:11333234; (embryonic stage 15, immunohistochemistry) PMID:11333234
- ChAT (Choline acetyltransferase): (third instar larval stage, immunohistochemistry) PMID:11880353
- chp (chaoptin): (third instar larval stage, immunohistochemistry) PMID:11880353
- Clk (Clock): (third instar larval stage, in situ reporter) PMID:19755581
- disco (disconnected): (embryonic stage, in situ reporter) PMID:1901262
- Doa (Darkener of apricot): (wandering third instar larval stage, immunohistochemistry) PMID:11014821
- Fmr1 (Fragile X messenger ribonucleoprotein 1): (third instar larval stage, immunohistochemistry) PMID:12460546
- futsch (futsch): (late third instar larval stage, immunohistochemistry) PMID:10839355
- norpA (no receptor potential A): (third instar larval stage, immunohistochemistry) PMID:11880353
- oc (ocelliless): (third instar larval stage, in situ reporter) PMID:8575625
- Rh5 (Rhodopsin 5): (third instar larval stage, in situ reporter) PMID:11880353
- Rh6 (Rhodopsin 6): (third instar larval stage, in situ reporter) PMID:11880353
- Rop (Ras opposite): (third instar larval stage, immunohistochemistry) PMID:7917291
- smid (smallminded): (larval stage, in situ reporter) PMID:10512977

Identifier: FBbt:00001967
Synonyms: Bolwig's nerve; larval optic nerve; sensory nerve II; SNII
Parent terms: is a optic nerve; is a supraesophageal nerve; is a embryonic/larval head nerve; part of larval ocular segment
